multiple mitochondrial dysfunctions syndrome 5
Drosophila melanogaster, Alliance of Genome Resources disease annotations

A multiple mitochondrial dysfunctions syndrome that is characterized by progressive neurologic deterioration beginning in early infancy, with affected individuals having no psychomotor development and early-onset seizures with neurologic decline and spasticity, and has material basis in autosomal recessive inheritance of homozygous mutation in the iron-sulfur cluster assembly 1 gene on chromosome 9q21.

Identifier: DOID:0080274
Synonyms: MMDS5
Parent terms: is a autosomal recessive disease; is a multiple mitochondrial dysfunctions syndrome
Evidence codes: IEA electronic annotation

Associated genes (1):
- MagR (Magnetic receptor): implicated via orthology, IEA based on ISCA1 (Hsa)
